# 19098997-Table1

Organism: Homo sapiens
Source: Enrichr library GeneSigDB
Set type: gene signatures transcribed from tables of published papers
Resource: https://pubmed.ncbi.nlm.nih.gov/22110038/

Genes (15):
- AC005774.2
- ANXA2P3 (annexin A2 pseudogene 3)
- ATP2A3 (ATPase sarcoplasmic/endoplasmic reticulum Ca2+ transporting 3)
- CDC42EP4 (CDC42 effector protein 4)
- CDKN1C (cyclin dependent kinase inhibitor 1C)
- DUSP6 (dual specificity phosphatase 6)
- EDF1 (endothelial differentiation related factor 1)
- IVNS1ABP (influenza virus NS1A binding protein)
- NCK2 (NCK adaptor protein 2)
- PLOD1 (procollagen-lysine,2-oxoglutarate 5-dioxygenase 1)
- QTRT1 (queuine tRNA-ribosyltransferase catalytic subunit 1)
- RIPOR1 (RHO family interacting cell polarization regulator 1)
- RP11-365O16.1
- SIPA1 (signal-induced proliferation-associated 1)
- STAT6 (signal transducer and activator of transcription 6)

Study: PMID:19098997
